GO term: isocitrate dehydrogenase (NADP+) activity
Species: Arabidopsis thaliana
Database: Gene Ontology annotations
Description: Catalysis of the reaction: isocitrate + NADP+ = 2-oxoglutarate + CO2 + NADPH.
Identifier: GO:0004450
Synonyms: isocitrate (NADP) dehydrogenase activity; isocitrate (nicotinamide adenine dinucleotide phosphate) dehydrogenase activity; isocitrate dehydrogenase (NADP) activity; isocitrate dehydrogenase (NADP-dependent) activity; isocitrate:NADP+ oxidoreductase (decarboxylating); NADP isocitric dehydrogenase activity
Parent terms: is a isocitrate dehydrogenase [NAD(P)+] activity
Aspect: molecular function
Evidence codes: IBA biological aspect of ancestor; IEA electronic annotation; IMP mutant phenotype

Genes annotated directly (3):
- ICDH (isocitrate dehydrogenase): enables, IEA; IBA
- cICDH (cytosolic NADP+-dependent isocitrate dehydrogenase): enables, IMP PMID:20199623; IEA; IBA
- AT5G14590 (Isocitrate/isopropylmalate dehydrogenase family protein): enables, IEA; IBA
